Deubiquinating enzymes
Homo sapiens, HGNC gene groups

References: PMID:19626045, PMID:29476094.

Identifier: HGNC group 996
Child terms with annotated genes: Ubiquitin specific peptidases (USP) (56); OTU domain containing (OTU) (17); MJD deubiquinating enzymes (4); Ubiquitin C-terminal hydrolases (UCHL) (4); JAMM/MPN+ metallopeptidase family (12); MINDY deubiquitinases (MINDY) (5); ZUP1 deubiquitinase (ZUP) (1)

Ubiquitin specific peptidases (USP) (56):
USP35, USP25, USP27X, USP40, USP26, USP28, USP21, USP38, CYLD, USP51, USP41P, PAN2, USP16, USP24, USP44, USP12, USP29, USP4, USP17L2, USP47, USP3, USP9Y, USP36, USP49, USP39,
USP8, USP10, USP48, USP6, USP2, USP18, USP33, USP13, USP46, USP32, USP9X, USP7, USP15, USP5, USP14, USP34, USP54, USP1, USP42, USP37, USPL1, USP50, USP45, USP43, USP22,
USP19, USP20, USP11, USP53, USP31, USP30

OTU domain containing (OTU) (17):
- ZRANB1 (zinc finger RANBP2-type containing 1)
- TNFAIP3 (TNF alpha induced protein 3)
- OTUD5 (OTU deubiquitinase 5)
- ALG13 (ALG13 UDP-N-acetylglucosaminyltransferase subunit)
- OTUD6B (OTU deubiquitinase 6B)
- OTULINL (OTU deubiquitinase with linear linkage specificity like)
- OTUD3 (OTU deubiquitinase 3)
- YOD1 (YOD1 deubiquitinase)
- OTUD6A (OTU deubiquitinase 6A)
- OTUD7A (OTU deubiquitinase 7A)
- OTUB2 (OTU deubiquitinase, ubiquitin aldehyde binding 2)
- VCPIP1 (valosin containing protein interacting protein 1)
- OTUB1 (OTU deubiquitinase, ubiquitin aldehyde binding 1)
- OTUD4 (OTU deubiquitinase 4)
- OTULIN (OTU deubiquitinase with linear linkage specificity)
- OTUD7B (OTU deubiquitinase 7B)
- OTUD1 (OTU deubiquitinase 1)

MJD deubiquinating enzymes (4):
- ATXN3 (ataxin 3)
- ATXN3L (ataxin 3 like)
- JOSD1 (Josephin domain containing 1)
- JOSD2 (Josephin domain containing 2)

Ubiquitin C-terminal hydrolases (UCHL) (4):
BAP1 UCHL5 UCHL1 UCHL3

JAMM/MPN+ metallopeptidase family (12):
- BRCC3 (BRCA1/BRCA2-containing complex subunit 3)
- COPS5 (COP9 signalosome subunit 5)
- COPS6 (COP9 signalosome subunit 6)
- EIF3F (eukaryotic translation initiation factor 3 subunit F)
- EIF3H (eukaryotic translation initiation factor 3 subunit H)
- MPND (MPN domain containing)
- MYSM1 (Myb like, SWIRM and MPN domains 1)
- PRPF8 (pre-mRNA processing factor 8)
- PSMD14 (proteasome 26S subunit, non-ATPase 14)
- PSMD7 (proteasome 26S subunit, non-ATPase 7)
- STAMBP (STAM binding protein)
- STAMBPL1 (STAM binding protein like 1)

MINDY deubiquitinases (MINDY) (5):
- MINDY1 (MINDY lysine 48 deubiquitinase 1)
- MINDY2 (MINDY lysine 48 deubiquitinase 2)
- MINDY3 (MINDY lysine 48 deubiquitinase 3)
- MINDY4 (MINDY lysine 48 deubiquitinase 4)
- MINDY4B (MINDY family member 4B)

ZUP1 deubiquitinase (ZUP) (1):
ZUP1
